Gene set: reservoir
Species: Homo sapiens
Database: Harmonizome dataset GeneRIF Biological Term Annotations
Set type: biological term
Association: gene-biological term associations from literature-supported statements describing functions of genes
Measurement: association by literature curation

Genes (24):
- A2M (alpha-2-macroglobulin)
- ABCC6 (ATP binding cassette subfamily C member 6)
- APOBEC3C (apolipoprotein B mRNA editing enzyme catalytic subunit 3C)
- APOBEC3G (apolipoprotein B mRNA editing enzyme catalytic subunit 3G)
- APP (amyloid beta precursor protein)
- ATXN2 (ataxin 2)
- CCR6 (C-C motif chemokine receptor 6)
- CD27 (CD27 molecule)
- CRH (corticotropin releasing hormone)
- CSPG4 (chondroitin sulfate proteoglycan 4)
- CXCR4 (C-X-C motif chemokine receptor 4)
- F2 (coagulation factor II, thrombin)
- HSPA5 (heat shock protein family A (Hsp70) member 5)
- IL17A (interleukin 17A)
- NASP (nuclear autoantigenic sperm protein)
- NFKBIA (NFKB inhibitor alpha)
- NOTCH1 (notch receptor 1)
- NR3C1 (nuclear receptor subfamily 3 group C member 1)
- PKD1 (polycystin 1, transient receptor potential channel interacting)
- PPIA (peptidylprolyl isomerase A)
- PPIB (peptidylprolyl isomerase B)
- PRL (prolactin)
- PTPRC (protein tyrosine phosphatase receptor type C)
- RN7SK (RNA component of 7SK nuclear ribonucleoprotein)
